GO term: Noc1p-Noc2p complex
Species: Caenorhabditis elegans
Database: Gene Ontology annotations
Description: A heterodimer associated with 90S and 66S preribosomes. Predominantly, but not exclusively, nucleolar; involved in ribosomal large subunit biogenesis.
Identifier: GO:0030690
Parent terms: is a Noc complex; part of 90S preribosome; part of preribosome, large subunit precursor
Aspect: cellular component
Evidence codes: IBA biological aspect of ancestor

Genes annotated directly (1):
- pro-2 (Nucleolar complex protein 2 homolog): part of, IBA
